# peptidyl-lysine trimethylation

Organism: Homo sapiens
Source: Harmonizome dataset GO Biological Process Annotations 2023
Set type: biological process
Association: gene-biological process associations from curated gene annotations
Measurement: association by literature curation

The methylation of peptidyl-lysine to form peptidyl-N6,N6,N6-trimethyl-L-lysine. (Gene Ontology, GO_0018023)

Genes (16):
ANTKMT, ATPSCKMT, CSKMT, EEF2KMT, ETFBKMT, FAM86B1, FAM86B2, KMT2A, NFYA, NFYB, NFYC, PRDM7, SETD2, SETD3, SETD4, VCPKMT

Link: http://amigo.geneontology.org/amigo/term/GO_0018023
